Organism: Bos taurus
Source: Gene Ontology annotations
Aspect: molecular function
Evidence codes: IBA biological aspect of ancestor; IEA electronic annotation; ISS sequence or structural similarity

Genes annotated directly (5):
- DHX9: enables, IEA; ISS
- AQR (aquarius intron-binding spliceosomal factor): enables, IEA
- DHX38: enables, IBA
- YTHDC2 (YTH N6-methyladenosine RNA binding protein C2): enables, IEA
- SUPV3L1: enables, IEA

GO term: 3'-5' RNA helicase activity
Unwinding of an RNA helix in the 3' to 5' direction, driven by ATP hydrolysis.
Identifier: GO:0034458
Synonyms: 3' to 5' RNA helicase activity; ATP-dependent 3' to 5' RNA helicase activity; ATP-dependent 3'-5' RNA helicase activity
Parent terms: is a RNA helicase activity
